ZNF286B (zinc finger protein 286B (pseudogene))
Homo sapiens, DoRothEA, low-confidence levels D and E

Confidence scale: A (highest, curated) to E (lowest, predicted from motifs or co-expression)

Confidence E, positive mode of regulation (15):
AGO3, ATG12, CEP97, GCNA, LRCH3, RBBP6, RC3H1, TEX10, ZC3H7A, ZNF225, ZNF286A, ZNF354A, ZNF37A, ZNF566, ZNF84
